Disease: spinocerebellar ataxia with axonal neuropathy 2
Species: Mus musculus
Database: Alliance of Genome Resources disease annotations
Description: An autosomal recessive cerebellar ataxia that is characterized by the onset of ataxia between age three and thirty including axonal sensorimotor neuropathy, cerebellar atrophy and elevated alpha-fetoprotein that has material basis in homozygous or compound heterozygous mutation in the SETX gene on chromosome 9q34.13. Oculomotor apraxia is common, but not universal.
Identifier: DOID:0050755
Synonyms: AOA2; ataxia-ocular apraxia 2; ataxia-oculomotor apraxia 2; ataxia with oculomotor apraxia; ataxia with oculomotor apraxia type 2; autosomal recessive spinocerebellar ataxia 1
Parent terms: is a apraxia; is a Autosomal Recessive Spinocerebellar Ataxia with Axonal Neuropathy
Evidence codes: IEA electronic annotation

Associated genes (1):
- Setx (senataxin): implicated via orthology, IEA based on SEN1 (Sce), SETX (Hsa)
